WP1603 Nicotine Activity on Chromaffin Cells
Homo sapiens, miEAA, miRWalk Pathways mature

microRNAs (2):
hsa-miR-133a-3p hsa-miR-335-5p
